# PIM1 (Pim-1 proto-oncogene, serine/threonine kinase)

Organism: Homo sapiens
Source: KEA3, mentha library
Content: binding partners from mentha

Interacting proteins (49):
ABCB1, ABCG2, APP, BANP, BEND7, BMX, CBX1, CBX3, CDC20, CDC25A, CDC34, CDKN1A, CDKN1B, DCAF4, DCP1A, DCP1B, DDX6, EDC3, EGFR, ELAVL1, FH, FOXO3, FOXP3, FXR2, FZR1,
H3C13, HEXIM2, HSP90AA1, HSP90AB1, HSPA4, MARK3, MAX, MDM2, MYC, NFATC1, NHLH1, NUMA1, PIM1, PIN1, PPP2CA, PPP2R5B, RPS19, SHMT1, SKP2, SND1, SNX6, STAT3, TFPT, ZBTB1
